RAB4A
Homo sapiens, miEAA, miRTarBase mature

microRNAs (69):
hsa-miR-125a-5p hsa-miR-125b-5p hsa-miR-1273h-5p hsa-miR-1291 hsa-miR-1292-3p hsa-miR-149-3p hsa-miR-1537-3p hsa-miR-188-5p hsa-miR-30b-3p hsa-miR-30c-1-3p hsa-miR-30c-2-3p hsa-miR-3122 hsa-miR-3148 hsa-miR-3609 hsa-miR-3689a-3p hsa-miR-3689b-3p hsa-miR-3689c hsa-miR-383-3p hsa-miR-3913-5p hsa-miR-3929 hsa-miR-4290 hsa-miR-4319 hsa-miR-4478 hsa-miR-450a-1-3p hsa-miR-4517
hsa-miR-4687-5p hsa-miR-4728-5p hsa-miR-4731-5p hsa-miR-4747-5p hsa-miR-4780 hsa-miR-485-5p hsa-miR-488-3p hsa-miR-494-3p hsa-miR-5089-5p hsa-miR-5196-5p hsa-miR-519d-5p hsa-miR-548ah-5p hsa-miR-5580-5p hsa-miR-5589-5p hsa-miR-5681a hsa-miR-6134 hsa-miR-619-5p hsa-miR-623 hsa-miR-634 hsa-miR-6506-5p hsa-miR-651-3p hsa-miR-6513-5p hsa-miR-665 hsa-miR-6730-5p hsa-miR-6775-3p
hsa-miR-6779-5p hsa-miR-6780a-5p hsa-miR-6780b-3p hsa-miR-6785-5p hsa-miR-6788-5p hsa-miR-6799-5p hsa-miR-6807-5p hsa-miR-6866-3p hsa-miR-6866-5p hsa-miR-6883-5p hsa-miR-6884-5p hsa-miR-7106-5p hsa-miR-7160-5p hsa-miR-7162-3p hsa-miR-7854-3p hsa-miR-7976 hsa-miR-7977 hsa-miR-877-5p hsa-miR-887-5p
